GO term: sensory perception of smell (part 2 of 3)
Species: Mus musculus
Database: Gene Ontology annotations
Description: The series of events required for an organism to receive an olfactory stimulus, convert it to a molecular signal, and recognize and characterize the signal. Olfaction involves the detection of chemical composition of an organism's ambient medium by chemoreceptors. This is a neurological process.
Identifier: GO:0007608
Synonyms: olfaction; scent perception; sense of smell; smell perception
Parent terms: is a sensory perception of chemical stimulus
Child terms with annotated genes: detection of chemical stimulus involved in sensory perception of smell (1146)
Aspect: biological process
Evidence codes: IBA biological aspect of ancestor; IDA direct assay; IEA electronic annotation; IEP expression pattern; IGI genetic interaction; IMP mutant phenotype; ISA sequence alignment; ISO sequence orthology; ISS sequence or structural similarity; TAS traceable author statement

Genes annotated directly, continued:
- Or2n1c: acts upstream of or within, ISA PMID:14611657
- Or5g23: acts upstream of or within, ISA PMID:14611657 | involved in, IBA
- Or8k1: acts upstream of or within, ISA PMID:14611657 | involved in, IBA
- Or10d5: acts upstream of or within, ISA PMID:14611657
- Or11h4: acts upstream of or within, ISA PMID:14611657
- Or10g6: acts upstream of or within, ISA PMID:14611657
- Or5an11: acts upstream of or within, ISA PMID:14611657 | involved in, IBA
- Or14a257: acts upstream of or within, ISA PMID:14611657 | involved in, IBA
- Or7d11: acts upstream of or within, ISA PMID:14611657
- Or3a1b: acts upstream of or within, ISA PMID:14611657
- Or5m9: acts upstream of or within, ISA PMID:14611657 | involved in, IBA
- Or12d13: acts upstream of or within, ISA PMID:14611657
- Or52e2: acts upstream of or within, ISA PMID:14611657
- Or6z6: acts upstream of or within, ISA PMID:14611657
- Or10h28: acts upstream of or within, ISO PMID:14611657
- Or2o1: acts upstream of or within, ISA PMID:14611657
- Or5p50: acts upstream of or within, ISA PMID:14611657 | involved in, IBA
- Or2t47: acts upstream of or within, ISA PMID:14611657
- Or51a7: acts upstream of or within, ISA PMID:14611657
- Or6c1b: acts upstream of or within, ISA PMID:14611657
- Or11h6: acts upstream of or within, ISA PMID:14611657
- Or13a22: acts upstream of or within, ISA PMID:14611657 | involved in, IBA
- Or6c1: acts upstream of or within, ISA PMID:14611657
- Or10q12: acts upstream of or within, ISA PMID:14611657 | involved in, IBA
- Or4c58 (olfactory receptor family 4 subfamily C member 58): acts upstream of or within, ISA PMID:14611657
- Or4g7: acts upstream of or within, ISA PMID:14611657
- Or10g1 (olfactory receptor family 10 subfamily G member 1): acts upstream of or within, ISA PMID:14611657
- Or1j16: acts upstream of or within, ISA PMID:14611657
- Or8b51: acts upstream of or within, ISA PMID:14611657 | involved in, IBA
- Or9m1b: acts upstream of or within, ISA PMID:14611657 | involved in, IBA
- Or8a1b: acts upstream of or within, ISA PMID:14611657 | involved in, IBA
- Or8k41: acts upstream of or within, ISA PMID:14611657 | involved in, IBA
- Or2ab1: acts upstream of or within, ISA PMID:14611657
- Or51d1: acts upstream of or within, ISA PMID:14611657
- Or51l4: acts upstream of or within, ISA PMID:14611657
- Or51i1: acts upstream of or within, ISA PMID:14611657
- Or8b56: acts upstream of or within, ISA PMID:14611657 | involved in, IBA
- Or5p79 (olfactory receptor family 5 subfamily P member 79): acts upstream of or within, ISA PMID:14611657 | involved in, IBA
- Or6n2: acts upstream of or within, ISA PMID:14611657
- Or5e1: acts upstream of or within, ISA PMID:14611657
- Or55b3: acts upstream of or within, ISA PMID:14611657
- Or6p1: acts upstream of or within, ISA PMID:14611657
- Or2t49: acts upstream of or within, ISA PMID:14611657
- Or4f53: acts upstream of or within, ISA PMID:14611657
- Or8h8: acts upstream of or within, ISA PMID:14611657 | involved in, IBA
- Or4e5: acts upstream of or within, ISA PMID:14611657
- Or51f1: acts upstream of or within, ISA PMID:14611657
- Or1e33: acts upstream of or within, ISA PMID:14611657
- Or4k6: acts upstream of or within, ISA PMID:14611657
- Or2d4: acts upstream of or within, ISA PMID:14611657
- Or4s2b: acts upstream of or within, ISA PMID:14611657
- Or56b34: acts upstream of or within, ISA PMID:14611657
- Or8b57: acts upstream of or within, ISA PMID:14611657 | involved in, IBA
- Or3a1c: acts upstream of or within, ISO PMID:14611657
- Or4e2 (olfactory receptor family 4 subfamily E member 2): acts upstream of or within, ISA PMID:14611657
- Or1a1b: acts upstream of or within, ISO PMID:14611657
- Or4k49: acts upstream of or within, ISA PMID:14611657
- Or5p63: acts upstream of or within, ISA PMID:14611657 | involved in, IBA
- Or6c8: acts upstream of or within, ISA PMID:14611657
- Or6c76b: acts upstream of or within, ISA PMID:14611657
- Or51a24: acts upstream of or within, ISA PMID:14611657
- Or6d12: acts upstream of or within, ISA PMID:14611657
- Or4d2 (olfactory receptor family 4 subfamily D member 2): acts upstream of or within, ISA PMID:14611657
- Or10ab4: acts upstream of or within, ISA PMID:14611657
- Or4g16: acts upstream of or within, ISA PMID:14611657
- Or2b2: acts upstream of or within, ISO PMID:14611657
- Or9a2: acts upstream of or within, ISA PMID:14611657
- Or52n3: acts upstream of or within, ISA PMID:14611657
- Slc6a3: acts upstream of or within, IMP PMID:16765459
- Or56b1b: acts upstream of or within, ISA PMID:14611657
- Or8c11: acts upstream of or within, ISA PMID:14611657 | involved in, IBA
- Or51aa2: acts upstream of or within, ISA PMID:14611657
- Or4l1: acts upstream of or within, ISA PMID:14611657
- Or5d35 (olfactory receptor family 5 subfamily D member 35): acts upstream of or within, ISA PMID:14611657 | involved in, IBA
- Or51v8: acts upstream of or within, ISA PMID:14611657
- Or8c16: acts upstream of or within, ISA PMID:14611657 | involved in, IBA
- Or10ag60: acts upstream of or within, ISA PMID:14611657
- Or14j1: acts upstream of or within, ISO PMID:14611657
- Or6c202: acts upstream of or within, ISA PMID:14611657
- Or5an10: acts upstream of or within, ISA PMID:14611657
- Or4d10b: acts upstream of or within, ISA PMID:14611657
- Or5b105: acts upstream of or within, ISA PMID:14611657 | involved in, IBA
- Or8b37: acts upstream of or within, ISA PMID:14611657 | involved in, IBA
- Or4f58: acts upstream of or within, ISA PMID:14611657
- Or10h1b: acts upstream of or within, ISO PMID:14611657
- Or12e13: acts upstream of or within, ISA PMID:14611657
- Or5p5: acts upstream of or within, ISA PMID:14611657 | involved in, IBA
- Or1l8: acts upstream of or within, ISA PMID:14611657
- Or51g2: acts upstream of or within, ISA PMID:14611657
- Ttc8: acts upstream of or within, IMP PMID:21646512
- Or2a7 (olfactory receptor family 2 subfamily A member 7): acts upstream of or within, ISO PMID:14611657
- Or8b3b: acts upstream of or within, ISA PMID:14611657 | involved in, IBA
- Or52ab2: acts upstream of or within, ISA PMID:14611657
- Or8k37 (olfactory receptor family 8 subfamily K member 37): acts upstream of or within, ISA PMID:14611657 | involved in, IBA
- Or2d2: acts upstream of or within, ISA PMID:14611657
- Or14c40: acts upstream of or within, ISA PMID:14611657 | involved in, IBA
- Or5bw2: acts upstream of or within, ISA PMID:14611657 | involved in, IBA
- Or2bd2: acts upstream of or within, ISA PMID:14611657
- Or13a1: acts upstream of or within, ISA PMID:14611657
- Or2a12: acts upstream of or within, ISA PMID:14611657
- Or9a7: acts upstream of or within, ISA PMID:14611657
- Or52h7: acts upstream of or within, ISA PMID:14611657
- Or4x6: acts upstream of or within, ISA PMID:14611657
- Or5an6: acts upstream of or within, ISA PMID:14611657 | involved in, IMP PMID:27098692; IMP PMID:30038239; IBA
- Or10u4: acts upstream of or within, ISA PMID:14611657
- Or7g17: acts upstream of or within, ISA PMID:14611657
- Or5d37: acts upstream of or within, ISA PMID:14611657 | involved in, IBA
- Or2ag2: acts upstream of or within, ISA PMID:14611657
- Or10al4: acts upstream of or within, ISA PMID:14611657
- Or11j4: acts upstream of or within, ISA PMID:14611657
- Or5b21: acts upstream of or within, ISA PMID:14611657 | involved in, IBA
- Or5p78: acts upstream of or within, ISA PMID:14611657 | involved in, IBA
- Or4c15: acts upstream of or within, ISA PMID:14611657
- Or5w12: acts upstream of or within, ISA PMID:14611657 | involved in, IBA
- Or5b101: acts upstream of or within, ISA PMID:14611657 | involved in, IBA
- Or6c70: acts upstream of or within, ISA PMID:14611657
- Or5aq1b: acts upstream of or within, ISA PMID:14611657 | involved in, IBA
- Or5b104: acts upstream of or within, ISA PMID:14611657 | involved in, IBA
- Or8b55: acts upstream of or within, ISA PMID:14611657 | involved in, IBA
- Or6c219: acts upstream of or within, ISA PMID:14611657
- Or7g25: acts upstream of or within, ISA PMID:14611657
- Or8j3c: acts upstream of or within, ISA PMID:14611657 | involved in, IBA
- Or9m2: acts upstream of or within, ISA PMID:14611657 | involved in, IBA
- Or5w20 (olfactory receptor family 5 subfamily W member 20): acts upstream of or within, ISA PMID:14611657 | involved in, IBA
- Or10ag52: acts upstream of or within, ISA PMID:14611657
- Or56b2: acts upstream of or within, ISA PMID:14611657
- Or8g33: acts upstream of or within, ISA PMID:14611657 | involved in, IBA
- Or8g53: acts upstream of or within, ISA PMID:14611657 | involved in, IBA
- Or5p64: acts upstream of or within, ISA PMID:14611657 | involved in, IBA
- Or5p70: acts upstream of or within, ISA PMID:14611657 | involved in, IBA
- Or2f2: acts upstream of or within, ISA PMID:14611657
- Or6e1 (olfactory receptor family 6 subfamily E member 1): acts upstream of or within, ISA PMID:14611657
- Or9g19: acts upstream of or within, ISA PMID:14611657 | involved in, IBA
- Adcy3: acts upstream of or within, IDA PMID:23077041 | involved in, IMP PMID:11055432
- Or10ad1: acts upstream of or within, ISA PMID:14611657
- Or7e173: acts upstream of or within, ISA PMID:14611657
- Or5g29: acts upstream of or within, ISA PMID:14611657 | involved in, IBA
- Or5d18 (olfactory receptor family 5 subfamily D member 18): acts upstream of or within, IDA PMID:11487625; ISA PMID:14611657
- Or9k2b: acts upstream of or within, ISA PMID:14611657 | involved in, IBA
- Or6c205: acts upstream of or within, ISA PMID:14611657
- Or52n2c (olfactory receptor family 52 subfamily N member 2C): acts upstream of or within, ISA PMID:14611657
- Slc24a4: involved in, IMP PMID:22057188; IBA
- Or8d2b: acts upstream of or within, ISA PMID:14611657 | involved in, IBA
- Or10n1: acts upstream of or within, ISA PMID:14611657
- Or4d5: acts upstream of or within, ISA PMID:14611657
- Or12e1: acts upstream of or within, ISA PMID:14611657
- Or52a5b: acts upstream of or within, ISA PMID:14611657
- Or6b2: acts upstream of or within, ISA PMID:14611657 | involved in, IBA
- Or8d23: acts upstream of or within, ISO PMID:14611657 | involved in, IBA
- Or6c209 (olfactory receptor family 6 subfamily C member 209): acts upstream of or within, ISA PMID:14611657
- Or5ap2: acts upstream of or within, ISA PMID:14611657 | involved in, IBA
- Or5h18: acts upstream of or within, ISA PMID:14611657 | involved in, IBA
- Or2z9: acts upstream of or within, ISA PMID:14611657
- Or51r1: acts upstream of or within, ISA PMID:14611657
- Or51b6: acts upstream of or within, ISA PMID:14611657
- Or9i1b: acts upstream of or within, ISA PMID:14611657 | involved in, IBA
- Or4d2b: acts upstream of or within, ISA PMID:14611657
- Or13a18: acts upstream of or within, ISA PMID:14611657 | involved in, IBA
- Or4k52: acts upstream of or within, ISA PMID:14611657
- Or8j3: acts upstream of or within, ISA PMID:14611657 | involved in, IBA
- Or5l13: acts upstream of or within, ISA PMID:14611657 | involved in, IBA
- Or6c207: acts upstream of or within, ISA PMID:14611657
- Or4c123: acts upstream of or within, ISA PMID:14611657
- Or14j9: acts upstream of or within, ISA PMID:14611657
- Or51v14: acts upstream of or within, ISA PMID:14611657
- Or11g24: acts upstream of or within, ISA PMID:14611657
- Or5ac22: acts upstream of or within, ISA PMID:14611657 | involved in, IBA
- Or1d2: acts upstream of or within, ISA PMID:14611657
- Or8u8: acts upstream of or within, ISA PMID:14611657 | involved in, IBA
- Or2b4: acts upstream of or within, ISA PMID:14611657
- Or8b35: acts upstream of or within, ISA PMID:14611657 | involved in, IBA
- Or7g33: acts upstream of or within, ISA PMID:14611657
- Or10ag53: acts upstream of or within, ISA PMID:14611657
- Or5p6: acts upstream of or within, ISA PMID:14611657 | involved in, IBA
- Or2g7: acts upstream of or within, ISA PMID:14611657
- Or5an1: acts upstream of or within, ISA PMID:14611657 | involved in, IBA
- Or6f2: acts upstream of or within, ISO PMID:14611657
- Or8c15: acts upstream of or within, ISA PMID:14611657 | involved in, IBA
- Or2c1: acts upstream of or within, ISA PMID:14611657
- Or2t1: acts upstream of or within, ISA PMID:14611657
- Or4k36: acts upstream of or within, ISA PMID:14611657
- Or2y11: acts upstream of or within, ISA PMID:14611657
- Or8c9: acts upstream of or within, ISA PMID:14611657 | involved in, IBA
- Or5b122: acts upstream of or within, ISA PMID:14611657 | involved in, IBA
- Or1ad6 (olfactory receptor family 1 subfamily AD member 6): acts upstream of or within, ISA PMID:14611657
- Or8c10: acts upstream of or within, ISA PMID:14611657 | involved in, IBA
- Or6c8b: acts upstream of or within, ISA PMID:14611657
- Or52z13: acts upstream of or within, ISA PMID:14611657
- Or8g4: acts upstream of or within, ISA PMID:14611657 | involved in, IBA
- Or9i1: acts upstream of or within, ISA PMID:14611657 | involved in, IBA
- Or8d1b: acts upstream of or within, ISA PMID:14611657 | involved in, IBA
- Or7g16: acts upstream of or within, ISA PMID:14611657
- Or8k39: acts upstream of or within, ISA PMID:14611657 | involved in, IBA
- Or8k3: acts upstream of or within, ISA PMID:14611657 | involved in, IBA
- Or52z1: acts upstream of or within, ISA PMID:14611657
- Or52e18: acts upstream of or within, ISA PMID:14611657
- Or5w14: acts upstream of or within, ISA PMID:14611657 | involved in, IBA
- Or4a27: acts upstream of or within, ISA PMID:14611657
- Or5ak23: acts upstream of or within, ISA PMID:14611657 | involved in, IBA
- Or6x1: acts upstream of or within, ISA PMID:14611657
- Or51a25: acts upstream of or within, ISA PMID:14611657
- Or51ag1: acts upstream of or within, ISA PMID:14611657
- Or13n4: acts upstream of or within, ISA PMID:14611657
- Or52e19b: acts upstream of or within, ISA PMID:14611657
- Or8g20: acts upstream of or within, ISA PMID:14611657 | involved in, IBA
- Or51t4: acts upstream of or within, ISA PMID:14611657
- Or4c127: acts upstream of or within, ISA PMID:14611657
- Or2n1b: acts upstream of or within, ISA PMID:14611657
- Or5b94: acts upstream of or within, ISA PMID:14611657
- Or2ak6: acts upstream of or within, ISA PMID:14611657
- Or10q1b: acts upstream of or within, ISA PMID:14611657 | involved in, IBA
- Or11q2: acts upstream of or within, ISA PMID:14611657 | involved in, IBA
- Or2z2: acts upstream of or within, ISA PMID:14611657
- Or5d39 (olfactory receptor family 5 subfamily D member 39): acts upstream of or within, ISA PMID:14611657 | involved in, IBA
- Or8b42: acts upstream of or within, ISA PMID:14611657 | involved in, IBA
- Or1e17: acts upstream of or within, ISA PMID:14611657
- Or4q3: acts upstream of or within, ISA PMID:14611657
- Or51k2: acts upstream of or within, ISA PMID:14611657
- Or2w6: acts upstream of or within, ISA PMID:14611657
- Or51k1: acts upstream of or within, ISA PMID:14611657
- Or5d3: acts upstream of or within, ISA PMID:14611657 | involved in, IBA
- Or6b3 (olfactory receptor family 6 subfamily B member 3): acts upstream of or within, ISA PMID:14611657 | involved in, IBA
- Or2y1d: acts upstream of or within, ISA PMID:14611657
- Or8b9: acts upstream of or within, ISA PMID:14611657 | involved in, IBA
- Or7g19: acts upstream of or within, ISA PMID:14611657
- Or5p66: acts upstream of or within, ISA PMID:14611657 | involved in, IBA
- Or7a40: acts upstream of or within, ISA PMID:14611657
- Or2y16: acts upstream of or within, ISA PMID:14611657
- Or10j5: acts upstream of or within, ISA PMID:14611657 | involved in, IDA PMID:15522887; IEA; ISO
- Or1b1: acts upstream of or within, ISA PMID:14611657
- Or13c25: acts upstream of or within, ISA PMID:14611657
- Or1ak2: acts upstream of or within, ISA PMID:14611657
- Or7e170 (olfactory receptor family 7 subfamily E member 170): acts upstream of or within, ISA PMID:14611657
- Or2y1f: acts upstream of or within, ISA PMID:14611657
- Or10a3m: acts upstream of or within, ISA PMID:14611657
- Or6c217: acts upstream of or within, ISA PMID:14611657
- Or4f4b (olfactory receptor family 4 subfamily F member 4B): acts upstream of or within, ISA PMID:14611657
- Or8b3: acts upstream of or within, ISA PMID:14611657 | involved in, IBA
- Or2t48: acts upstream of or within, ISA PMID:14611657
- Or8b53: acts upstream of or within, ISA PMID:14611657 | involved in, IBA
- Or2r3: acts upstream of or within, ISA PMID:14611657
- Or1j21: acts upstream of or within, ISA PMID:14611657
- Or2w4: acts upstream of or within, ISA PMID:14611657
- Or5p60: acts upstream of or within, ISA PMID:14611657 | involved in, IBA
- Or4x13: acts upstream of or within, ISA PMID:14611657
- Or52r1: acts upstream of or within, ISA PMID:14611657
- Or5b97 (olfactory receptor family 5 subfamily B member 97): acts upstream of or within, ISA PMID:14611657 | involved in, IBA
- Or4k1: acts upstream of or within, ISA PMID:14611657
- Or11g27: acts upstream of or within, ISA PMID:14611657
- Or4c12 (olfactory receptor family 4 subfamily C member 12): acts upstream of or within, ISA PMID:14611657
- Or10a2 (olfactory receptor family 10 subfamily A member 2): acts upstream of or within, ISA PMID:14611657
- Or6d14: acts upstream of or within, ISA PMID:14611657
- Or9e1: acts upstream of or within, ISA PMID:14611657 | involved in, IBA
- Or5a1: acts upstream of or within, TAS PMID:9733924; ISA PMID:14611657 | involved in, IBA
- Or5g25: acts upstream of or within, ISA PMID:14611657 | involved in, IBA
- Or5t17: acts upstream of or within, ISA PMID:14611657 | involved in, IBA
- Or8j3b: acts upstream of or within, ISA PMID:14611657 | involved in, IBA
- Or2b2b: acts upstream of or within, ISO PMID:14611657
- Or2a54: acts upstream of or within, ISA PMID:14611657
- Or2n1d: acts upstream of or within, ISA PMID:14611657
- Or10ad1b: acts upstream of or within, ISA PMID:14611657
- Or9s15: acts upstream of or within, ISA PMID:14611657 | involved in, IBA
- Gfy: acts upstream of or within, IMP PMID:23926254 | involved in, IMP PMID:23926254
- Or7g27: acts upstream of or within, ISA PMID:14611657
- Cngb1: acts upstream of or within, IMP PMID:16980309
- Or4l15: acts upstream of or within, ISA PMID:14611657
- Or1o4: acts upstream of or within, ISA PMID:14611657
- Or2g1: acts upstream of or within, ISA PMID:14611657
- Or5w15: acts upstream of or within, ISA PMID:14611657 | involved in, IBA
- Or2r2: acts upstream of or within, ISA PMID:14611657
- Or1aa2: acts upstream of or within, ISA PMID:14611657
- Or10g3: acts upstream of or within, ISA PMID:14611657
- Or8k30: acts upstream of or within, ISA PMID:14611657 | involved in, IBA
- Or5w22: acts upstream of or within, ISA PMID:14611657 | involved in, IBA
- Or4c116: acts upstream of or within, ISA PMID:14611657
- Or4k15: acts upstream of or within, ISA PMID:14611657
- Or5t18 (olfactory receptor family 5 subfamily T member 18): acts upstream of or within, ISA PMID:14611657 | involved in, IBA
- Or4c105 (olfactory receptor family 4 subfamily C member 105): acts upstream of or within, ISA PMID:14611657
- Or4c3d (olfactory receptor family 4 subfamily C member 3D): acts upstream of or within, ISA PMID:14611657
- Or10ag59: acts upstream of or within, ISA PMID:14611657
- Or52e4: acts upstream of or within, ISA PMID:14611657
- Or11n2: acts upstream of or within, ISA PMID:14611657 | involved in, IBA
- Or8k20: acts upstream of or within, ISA PMID:14611657 | involved in, IBA
- Or2n1e: acts upstream of or within, ISA PMID:14611657
- Or1j11: acts upstream of or within, ISA PMID:14611657
- Or51f23: acts upstream of or within, ISA PMID:14611657
- Or52ad1: acts upstream of or within, ISA PMID:14611657
- Or8g36: acts upstream of or within, ISA PMID:14611657 | involved in, IBA
- Or52p2: acts upstream of or within, ISA PMID:14611657
- Or5m11b: acts upstream of or within, ISA PMID:14611657 | involved in, IBA
- Or5g26: acts upstream of or within, ISA PMID:14611657 | involved in, IBA
- Or8b52: acts upstream of or within, ISA PMID:14611657 | involved in, IBA
- Or8s5: acts upstream of or within, ISA PMID:14611657
- Or52b2: acts upstream of or within, ISA PMID:14611657
- Or2a52: acts upstream of or within, ISA PMID:14611657
- Or7e175 (olfactory receptor family 7 subfamily E member 175): acts upstream of or within, ISA PMID:14611657
- Or6b2b: acts upstream of or within, ISA PMID:14611657 | involved in, IBA
- Or2aa1: acts upstream of or within, ISA PMID:14611657
- Or12d17 (olfactory receptor family 12 subfamily D member 17): acts upstream of or within, ISA PMID:14611657
- Or7g35: acts upstream of or within, ISA PMID:14611657
- Or2ad1: acts upstream of or within, ISA PMID:14611657
- Or5b12: acts upstream of or within, ISA PMID:14611657 | involved in, IBA
- Or2a25: acts upstream of or within, ISA PMID:14611657
- Or12j3: acts upstream of or within, ISA PMID:14611657
- Or11h4b: acts upstream of or within, ISA PMID:14611657
- Or10p22: acts upstream of or within, ISA PMID:14611657 | involved in, IBA
- Or1e35: acts upstream of or within, ISA PMID:14611657
- Or1ad8: acts upstream of or within, ISA PMID:14611657
- Or2w3b (olfactory receptor family 2 subfamily W member 3B): acts upstream of or within, ISA PMID:14611657
- Or5b24: acts upstream of or within, ISA PMID:14611657 | involved in, IBA
- Or1e1: acts upstream of or within, ISA PMID:14611657
- Or6c3b (olfactory receptor family 6 subfamily C member 3B): acts upstream of or within, ISA PMID:14611657
- Or7e177: acts upstream of or within, ISA PMID:14611657
- Or5b95: acts upstream of or within, ISA PMID:14611657 | involved in, IBA
- Or9k2: acts upstream of or within, ISA PMID:14611657 | involved in, IBA
- Or4k40: acts upstream of or within, ISA PMID:14611657
- Or9i16: acts upstream of or within, ISA PMID:14611657 | involved in, IBA
- Or6c6c: acts upstream of or within, ISA PMID:14611657
- Or5m5 (olfactory receptor family 5 subfamily M member 5): acts upstream of or within, ISA PMID:14611657 | involved in, IBA
- Or2t45: acts upstream of or within, ISA PMID:14611657
- Or51f5: acts upstream of or within, ISA PMID:14611657
- Or10g3b: acts upstream of or within, ISA PMID:14611657
- Or9s13: acts upstream of or within, ISA PMID:14611657 | involved in, IBA
- Or10al2: acts upstream of or within, ISA PMID:14611657
- Or13c7d: acts upstream of or within, TAS PMID:10452948; ISA PMID:14611657
- Fzd2: acts upstream of or within, IMP PMID:20940229
- Or4f62: acts upstream of or within, ISA PMID:14611657
- Or13c7b: acts upstream of or within, ISA PMID:10452948; ISA PMID:14611657
- Or2l5: acts upstream of or within, ISA PMID:14611657
- Or5ac20: acts upstream of or within, ISA PMID:14611657 | involved in, IBA
- Or9s18: acts upstream of or within, ISA PMID:14611657 | involved in, IBA
- Or1j12: acts upstream of or within, ISA PMID:14611657
- Or2y3: acts upstream of or within, ISA PMID:14611657
- Or56a5: acts upstream of or within, ISA PMID:14611657
- Or11h7: acts upstream of or within, ISA PMID:14611657
- Or5d46: acts upstream of or within, ISA PMID:14611657 | involved in, IBA
- Or10ab5: acts upstream of or within, ISA PMID:14611657
- Or10a3b: acts upstream of or within, ISA PMID:14611657
- Or8g26: acts upstream of or within, ISA PMID:14611657 | involved in, IBA
- Or6z1: acts upstream of or within, ISA PMID:14611657
- Or1e1f: acts upstream of or within, ISA PMID:14611657
- Or8b44: acts upstream of or within, ISA PMID:14611657 | involved in, IBA
- Or1j20 (olfactory receptor family 1 subfamily J member 20): acts upstream of or within, ISA PMID:14611657
- Or6c206: acts upstream of or within, ISA PMID:14611657
- Or14c43: acts upstream of or within, ISA PMID:14611657 | involved in, IBA
- Or8b46: acts upstream of or within, ISA PMID:14611657 | involved in, IBA
- Or4p19: acts upstream of or within, ISA PMID:14611657
- Or5w18: acts upstream of or within, ISA PMID:14611657 | involved in, IBA
- Or4f47: acts upstream of or within, ISA PMID:14611657
- Or52n5 (olfactory receptor family 52 subfamily N member 5): acts upstream of or within, ISA PMID:14611657
- Or13a25: acts upstream of or within, ISA PMID:14611657 | involved in, IBA
- Or1o1: acts upstream of or within, ISA PMID:14611657
- Or6c66b: acts upstream of or within, ISA PMID:14611657
- Or52e8b: acts upstream of or within, ISA PMID:14611657
- Or6c211: acts upstream of or within, ISA PMID:14611657
- Or51a10: acts upstream of or within, ISA PMID:14611657
- Or8k25: acts upstream of or within, ISA PMID:14611657 | involved in, IBA
- Or14j4: acts upstream of or within, ISA PMID:14611657 | involved in, IBA
- Or2t43: acts upstream of or within, ISA PMID:14611657
- Or4c11b: acts upstream of or within, ISA PMID:14611657
- Or51ah3 (olfactory receptor family 51 subfamily AH member 3): acts upstream of or within, ISA PMID:14611657
- Or52x1: acts upstream of or within, ISA PMID:14611657
- Or7g30: acts upstream of or within, ISA PMID:14611657
- Or8b12c: acts upstream of or within, ISA PMID:14611657 | involved in, IBA
